X-linked congenital bilateral absence of vas deferens
Danio rerio, Alliance of Genome Resources disease annotations

A congenital bilateral absence of vas deferens that has material basis in mutation in the ADGRG2 gene on chromosome Xp22.13.

Identifier: DOID:0111863
Synonyms: ADGRG2-RELATED CONDITION; CBAVDX; congenital bilateral aplasia of vas deferens, X-linked
Parent terms: is a congenital bilateral absence of vas deferens
Evidence codes: IEA electronic annotation

Associated genes (1):
- adgrg2a (adhesion G protein-coupled receptor G2a): implicated via orthology, IEA based on ADGRG2 (Hsa)
